immune response-inhibiting signal transduction (GO:0002765)
Homo sapiens, miEAA, GO Annotations indirect mature

microRNAs (1):
hsa-miR-335-5p
